Organism: Homo sapiens
Source: Gene Ontology annotations
Aspect: cellular component
Evidence codes: IEA electronic annotation; TAS traceable author statement

Genes annotated directly (3):
- TAF1B (TATA-box binding protein associated factor, RNA polymerase I subunit B): part of, IEA
- POLR1G (RNA polymerase I subunit G): part of, TAS PMID:9426281
- TAF1A (TATA-box binding protein associated factor, RNA polymerase I subunit A): part of, IEA

Further genes annotated to more specific terms (3):
- TAF1C (TATA-box binding protein associated factor, RNA polymerase I subunit C)
- TAF1D (TATA-box binding protein associated factor, RNA polymerase I subunit D)
- TBP (TATA-box binding protein)

GO term: RNA polymerase I transcription regulator complex
A transcription factor complex that acts at a regulatory region of a gene transcribed by RNA polymerase I.
Identifier: GO:0000120
Parent terms: is a transcription regulator complex; is a nuclear protein-containing complex; part of nucleolus
Child terms with annotated genes: RNA polymerase transcription factor SL1 complex (5); RNA polymerase I core factor complex (2)
